Organism: Arabidopsis thaliana
Source: Gene Ontology annotations
Aspect: biological process
Evidence codes: IDA direct assay; IEA electronic annotation

Genes annotated directly (1):
- EMB1075 (Pyridoxal phosphate (PLP)-dependent transferases superfamily protein): involved in, IDA PMID:39287621; IEA

GO term: L-serine catabolic process
The chemical reactions and pathways resulting in the breakdown of L-serine.
Identifier: GO:0006565
Synonyms: L-serine breakdown; L-serine catabolism; L-serine degradation
Parent terms: is a L-serine metabolic process; is a amino acid catabolic process; is a proteinogenic amino acid catabolic process
